# cell proliferation involved in heart morphogenesis

Organism: Danio rerio
Source: FishEnrichr library Phenotype GeneRIF Predicted zscore
Set type: genes predicted for the term from their co-expression with genes already linked to it

Genes (73):
- ahctf1 (AT-hook containing transcription factor 1)
- ambra1b (autophagy and beclin 1 regulator 1b)
- aurka (aurora kinase A)
- bmb (brambleberry)
- bmp15 (bone morphogenetic protein 15)
- brca2 (BRCA2 DNA repair associated)
- buc (bucky ball)
- ca15b (carbonic anhydrase 15b)
- caprin2 (caprin family member 2)
- cdh1 (cadherin 1, type 1, E-cadherin (epithelial))
- cdt1 (chromatin licensing and DNA replication factor 1)
- cdx1b (caudal type homeobox 1 b)
- cert1a (ceramide transporter 1a)
- cnp (2',3'-cyclic nucleotide 3' phosphodiesterase)
- crb3a (crumbs cell polarity complex component 3a)
- ctcf (CCCTC-binding factor (zinc finger protein))
- ctnna1 (catenin alpha 1)
- cyp11a1.1 (cytochrome P450 family 11 subfamily A member 1, tandem duplicate 1)
- cyp17a1 (cytochrome P450 family 17 subfamily A member 1)
- dmrta2 (DMRT like family A2)
- dnmt1 (DNA methyltransferase 1)
- dock1 (dedicator of cytokinesis 1)
- dtl (denticleless E3 ubiquitin protein ligase adapter)
- epcam (epithelial cell adhesion molecule)
- fam49a
- fbxo5 (F-box protein 5)
- fgf24 (fibroblast growth factor 24)
- flii (FLII actin remodeling protein)
- gmnn (geminin DNA replication inhibitor)
- gna13a (G protein subunit alpha 13a)
- hmmr (hyaluronan mediated motility receptor)
- kif11 (kinesin family member 11)
- kif7 (kinesin family member 7)
- lef1 (lymphoid enhancer binding factor 1)
- lnx2b (ligand of numb-protein X 2b)
- mespaa (mesoderm posterior aa)
- mid1ip1l (MID1 interacting protein 1, like)
- musk (muscle, skeletal, receptor tyrosine kinase)
- mylipa (myosin regulatory light chain interacting protein a)
- myod1 (myogenic differentiation 1)
- ncapd2 (non-SMC condensin I complex, subunit D2)
- ncaph (non-SMC condensin I complex, subunit H)
- nphs1 (NPHS1 adhesion molecule, nephrin)
- nr5a1a (nuclear receptor subfamily 5, group A, member 1a)
- nsmaf (neutral sphingomyelinase (N-SMase) activation associated factor)
- nus1 (NUS1 dehydrodolichyl diphosphate synthase subunit)
- pak4 (p21 protein (Cdc42/Rac)-activated kinase 4)
- pcgf1 (polycomb group ring finger 1)
- plk1 (polo-like kinase 1 (Drosophila))
- ppp3ca (protein phosphatase 3, catalytic subunit, alpha isozyme)
- rab8a (RAB8A, member RAS oncogene family)
- racgap1 (Rac GTPase activating protein 1)
- rbpja (recombination signal binding protein for immunoglobulin kappa J region a)
- rrm2 (ribonucleotide reductase M2 polypeptide)
- sall4 (spalt-like transcription factor 4)
- sass6 (SAS-6 centriolar assembly protein)
- scube1 (signal peptide, CUB domain, EGF-like 1)
- six1b (SIX homeobox 1b)
- slc25a25a (solute carrier family 25 member 25a)
- slc4a3 (solute carrier family 4 member 3)
- smad7 (SMAD family member 7)
- sox19b (SRY-box transcription factor 19b)
- spns2 (SPNS lysolipid transporter 2, sphingosine-1-phosphate)
- srgap2 (SLIT-ROBO Rho GTPase activating protein 2)
- st14a (ST14 transmembrane serine protease matriptase a)
- tll1 (tolloid-like 1)
- tmprss4a (transmembrane serine protease 4a)
- tnpo2a (transportin 2a)
- top2a (DNA topoisomerase II alpha)
- tshz3b (teashirt zinc finger homeobox 3b)
- ubr3 (ubiquitin protein ligase E3 component n-recognin 3)
- urb2 (URB2 ribosome biogenesis homolog)
- znf574 (zinc finger protein 574)
